colitis
Rattus norvegicus, Rat Genome Database disease ontology annotations

An inflammatory bowel disease that involves inflammation located in colon.

Identifier: DOID:0060180
Synonyms: colitides
Parent terms: is a inflammatory bowel disease; is a colonic disease
Child terms with annotated genes: ischemic colitis (2); Clostridium difficile colitis (2); chemical colitis (5); ulcerative colitis (143); Experimental Colitis (71); Proctocolitis (1)
Evidence codes: IDA direct assay; IEP expression pattern; IMP mutant phenotype; ISO sequence orthology

Genes annotated directly (125):
- Icam1 (intercellular adhesion molecule 1): IEP PMID:22261574
- Aqp7 (aquaporin 7): ISO PMID:15338270
- Il1rl1 (interleukin 1 receptor-like 1): severity, ISO PMID:23172891
- Chuk (component of inhibitor of nuclear factor kappa B kinase complex): treatment, IEP PMID:17543437
- Tacr1 (tachykinin receptor 1): IEP PMID:18715640
- Tlr4 (toll-like receptor 4): IEP PMID:19002562; ISO PMID:19924809
- Cd40 (CD40 molecule): IMP PMID:15591506
- Ren (renin): treatment, ISO PMID:24858618
- Ghrl (ghrelin and obestatin prepropeptide): ISO from CTD PMID:19617644
- Lrba (LPS responsive beige-like anchor protein): ISO from ClinVar PMID:22608502
- Adrb3 (adrenoceptor beta 3): IEP PMID:18492028
- Nampt (nicotinamide phosphoribosyltransferase): ISO from CTD PMID:23810507
- Ttc7a (tetratricopeptide repeat domain 7A): ISO from ClinVar PMID:25174867
- Igf1 (insulin-like growth factor 1): ISO from CTD PMID:24782617
- Rela (RELA proto-oncogene, NF-kB subunit): IEP PMID:18623154; ISO from CTD PMID:23810507
- Il6 (interleukin 6): ISO from CTD PMID:22410118
- Btk (Bruton tyrosine kinase): ameliorates, ISO PMID:25379804
- Mif (macrophage migration inhibitory factor): IDA PMID:17324399; ISO from CTD PMID:12105854
- Slc11a1 (solute carrier family 11 member 1): ISO PMID:19016783
- Xiap (X-linked inhibitor of apoptosis): ISO from ClinVar PMID:19398375
- Ctsl (cathepsin L): ISO PMID:21802389
- Chek2 (checkpoint kinase 2): ISO from ClinVar PMID:10617473
- Hp (haptoglobin): treatment, IEP PMID:22457771
- Hmox1 (heme oxygenase 1): IEP PMID:22261574; ISO from CTD PMID:16365149 | treatment, IEP PMID:21853095
- Atp5f1d (ATP synthase F1 subunit delta): treatment, IEP PMID:23840258
- RT1-CE13 (RT1 class I, locus CE13): ISO PMID:2257626
- Alox5 (arachidonate 5-lipoxygenase): ISO from CTD PMID:15821759
- Cxcr2 (C-X-C motif chemokine receptor 2): IMP PMID:14738862
- Tacr2 (tachykinin receptor 2): IEP PMID:18715640; IMP PMID:12490601
- Ctla4 (cytotoxic T-lymphocyte-associated protein 4): ISO from ClinVar PMID:25741868
- Carmil2 (capping protein regulator and myosin 1 linker 2): ISO from ClinVar PMID:25741868
- Cd36 (CD36 molecule): ISO PMID:19117124
- Apln (apelin): IEP PMID:17391779
- Adam17 (ADAM metallopeptidase domain 17): ISO from CTD PMID:24548422
- Ucn (urocortin): IEP PMID:21330446
- Spx (spexin hormone): ISO from CTD PMID:40320895
- Icos (inducible T-cell co-stimulator): IEP PMID:14731127
- Selp (selectin P): IEP PMID:19147805
- Nos3 (nitric oxide synthase 3): IEP PMID:17947450
- Arg1 (arginase 1): severity, ISO PMID:28423665
- Ikbkb (inhibitor of nuclear factor kappa B kinase subunit beta): treatment, IEP PMID:17543437
- Apoa4 (apolipoprotein A4): ISO PMID:15254593
- Trem1 (triggering receptor expressed on myeloid cells 1): severity, ISO PMID:24453980
- Pik3cg (phosphatidylinositol-4,5-bisphosphate 3-kinase, catalytic subunit gamma): ISO PMID:21244371
- Nfe2l2 (NFE2 like bZIP transcription factor 2): treatment, ISO PMID:30142311
- Pglyrp3 (peptidoglycan recognition protein 3): ISO from ClinVar
- Socs1 (suppressor of cytokine signaling 1): ISO PMID:16717119
- Si (sucrase-isomaltase): IEP PMID:16964428
- Adk (adenosine kinase): ISO PMID:11123368
- Madcam1 (mucosal vascular addressin cell adhesion molecule 1): ISO from CTD PMID:16917232
- Tff1 (trefoil factor 1): IEP PMID:8836141
- Cxcl15 (C-X-C motif chemokine ligand 15): ISO PMID:17242461
- Arrb1 (arrestin, beta 1): IEP PMID:21066892
- Mir150 (microRNA 150): ISO from CTD PMID:26937033
- Tes (testin LIM domain protein): ISO from CTD PMID:39237074
- Tac1 (tachykinin, precursor 1): IEP PMID:18715640
- Nos2 (nitric oxide synthase 2): IEP PMID:16866779; ISO from CTD PMID:17449036; ISO PMID:21930116
- Ppargc1a (PPARG coactivator 1 alpha): IDA PMID:22126533
- Timp3 (TIMP metallopeptidase inhibitor 3): ISO from CTD PMID:24548422
- Bdnf (brain-derived neurotrophic factor): ISO PMID:19932037
- Cckbr (cholecystokinin B receptor): IMP PMID:15102523
- Syk (spleen associated tyrosine kinase): ISO from CTD PMID:33782605
- Tlr3 (toll-like receptor 3): IEP PMID:20011045
- Bmp6 (bone morphogenetic protein 6): IEP PMID:22361727
- Retn (resistin): treatment, IDA PMID:22630819
- Muc2 (mucin 2, oligomeric mucus/gel-forming): IEP PMID:19220658; ISO PMID:12395902 | treatment, IDA PMID:23395625; IEP PMID:21949848
- Anxa1 (annexin A1): IEP PMID:10489933
- Il5 (interleukin 5): ISO PMID:22018693
- Ntrk2 (neurotrophic receptor tyrosine kinase 2): IEP PMID:20638179
- Ifng (interferon gamma): ISO PMID:16717119; ISO from CTD PMID:24548422
- Nod2 (nucleotide-binding oligomerization domain containing 2): IEP PMID:16891783; ISO PMID:20921147; ISO PMID:21471573
- Ahr (aryl hydrocarbon receptor): ISO from CTD PMID:27783946
- Src (SRC proto-oncogene, non-receptor tyrosine kinase): ISO from CTD PMID:17551092
- Nfasc (neurofascin): ISO from ClinVar
- Vipr2 (vasoactive intestinal peptide receptor 2): ISO PMID:21295288
- Vcam1 (vascular cell adhesion molecule 1): IEP PMID:22261574
- Ctss (cathepsin S): ISO PMID:21802389
- Mpo (myeloperoxidase): ISO from CTD PMID:23810507
- Ptgs2 (prostaglandin-endoperoxide synthase 2): ISO from CTD PMID:11820457 | treatment, IEP PMID:17543437
- Ptger4 (prostaglandin E receptor 4): ISO PMID:20833794
- Lct (lactase): IEP PMID:17218984
- Ccl2 (C-C motif chemokine ligand 2): IEP PMID:18690297
- Ugp2 (UDP-glucose pyrophosphorylase 2): ISO from ClinVar PMID:25741868
- Il33 (interleukin 33): severity, ISO PMID:23172891; ISO PMID:28423665
- Ntrk1 (neurotrophic receptor tyrosine kinase 1): IEP PMID:20638179
- Il10 (interleukin 10): IEP PMID:21949848; ISO from CTD PMID:19238344; ISO PMID:22461024 | treatment, IEP PMID:23771723
- Nod1 (nucleotide-binding oligomerization domain containing 1): ISO PMID:20921147
- Gsta4 (glutathione S-transferase alpha 4): ISO PMID:15309552
- Ca1 (carbonic anhydrase 1): IEP PMID:31095872
- Adipoq (adiponectin, C1Q and collagen domain containing): IEP PMID:17604368; ISO PMID:21479819
- Selplg (selectin P ligand): ISO PMID:22009715
- Sell (selectin L): IMP PMID:18054560
- Il17a (interleukin 17A): IEP PMID:20881082; ISO PMID:14962796; ISO from CTD PMID:24548422
- Sema3e (semaphorin 3E): ISO from ClinVar PMID:25741868
- Stxbp3 (syntaxin binding protein 3): ISO from ClinVar PMID:25741868
- Il4 (interleukin 4): ISO from CTD PMID:24314293 | treatment, ISO PMID:9389741
- Ppara (peroxisome proliferator activated receptor alpha): susceptibility, ISO PMID:20650341
- Gcg (glucagon): ISO from CTD PMID:22323126
- Dusp1 (dual specificity phosphatase 1): severity, ISO PMID:22461024
- Gpihbp1 (glycosylphosphatidylinositol anchored high density lipoprotein binding protein 1): ISO from ClinVar PMID:19304573
- Kdr (kinase insert domain receptor): IEP PMID:22261574
- Tnf (tumor necrosis factor): ISO from CTD PMID:23810507
- Ucn2 (urocortin 2): IEP PMID:17586086
- Il1b (interleukin 1 beta): IDA PMID:22969190; ISO from CTD PMID:23810507
- Crhr2 (corticotropin releasing hormone receptor 2): IEP PMID:17586086; IMP PMID:21330446
- Sirt1 (sirtuin 1): ISO from CTD PMID:19940103
- Mc1r (melanocortin 1 receptor): ISO PMID:16543288
- Lrrk2 (leucine-rich repeat kinase 2): ISO PMID:21983832
- Pla2g2a (phospholipase A2 group IIA): ISO PMID:17982090
- Havcr1 (hepatitis A virus cellular receptor 1): IEP PMID:23307618
- Hnf1a (HNF1 homeobox A): ISO from ClinVar PMID:25741868
- Muc17 (mucin 17, cell surface associated): IEP PMID:16964428 | treatment, IDA PMID:23395625
- Gata3 (GATA binding protein 3): treatment, IEP PMID:26306417
- Ccr1 (C-C motif chemokine receptor 1): IMP PMID:16399111
- Esr2 (estrogen receptor 2): IEP PMID:21252046; ISO PMID:21252046
- Fgf19 (fibroblast growth factor 19): ISO from CTD PMID:27580383
- Itgb2 (integrin subunit beta 2): ISO PMID:11031123
- Ctsb (cathepsin B): ISO PMID:21802389
- Msh2 (mutS homolog 2): IEP PMID:23883737
- Cat (catalase): IDA PMID:21463646
- Ciita (class II, major histocompatibility complex, transactivator): severity, ISO PMID:17043423
- Cyp1a1 (cytochrome P450, family 1, subfamily a, polypeptide 1): ISO PMID:21374063
- Tst (thiosulfate sulfurtransferase): ISO from CTD PMID:19647029
- Vip (vasoactive intestinal peptide): ISO PMID:19661153
- Pgf (placental growth factor): ISO PMID:20142801

Further genes annotated to more specific terms (166):
Tnfaip3, Ccr3, Alox12, Mir155, Flna, Irf5, Smad4, Ptgs1, Ccr6, Hnf4a, Lamb1, Fus, Il23a, Casp3, Mir21, Mir146a, Pdgfrb, Adcy7, Nkx2-3, Csf3, Arpc2, Nfkbia, Ccl20, Alb, Mst1,
Mapk3, Rnasel, Serpina1, Stat3, Mmp1, Smad3, F2, Gpr65, Mmp9, Psmg1, Ace2, Ecm1, Npy, Ep300, Adrb2, Gna12, Il12b, Foxp3, Slc6a14, Hmgb1, Il18rap, Gpx2, Itga4, RT1-Db1, Aicda,
Abcb1a, Sin3a, Gstm1, Bcl2, Jak2, Cdkn1a, Hspa4, Gck, Mir31, Chrna7, Ptpn2, Mmp2, Tnfrsf1a, Dap, Il25, Gpx1, Duox2, Ifngr1, Cdh1, Pon3, C3, Brinp3, Fas, Bcl6, Ezh2,
Il7r, Herc2, Ltf, Npsr1, Il2, Ereg, Irf9, Thbd, Irgm, Vegfa, Csf1r, Fcgr2a, Icoslg, Pon1, Cxcr4, Igf2, Phex, Ythdc1, Gstt1, Msc, Prdm1, Igf1r, Akt1, Dpep1, Cxcr3,
Acer3, Cdh3, Il1rn, Htra1, Ace, Faslg, Defa5, Ager, Col1a1, Gc, Ccdc39, Dnah11, Elovl5, Vipr1, Hsf1, Ephb2, Il1r2, Il23r, Pdgfra, Cpa1, Poc1a, Col18a1, Tnfsf15, Casp7, Hamp,
Ccny, RT1-Bb, Card9, Il17f, Birc3, Cxcr1, Trpv1, Myd88, Cacna1d, Mtrr, Acsm3, Mapk1, Itga2, Kl, Tp53, Cd68, Abcb4, Kif21b, Atm, Ccl7, Serpine1, Masp2, Ripk2, Fgf7, Lsp1,
Sphk1, Slc26a3, Arx, Cfb, Hnmt, Atp5f1a, Col6a3, Irf4, Alpi, Ormdl3, Socs3, Ikzf1, Cyp24a1, Kcnma1, Fgf10, Btnl2
